# WDR77

Organism: Homo sapiens
Source: miEAA, miRTarBase mature

microRNAs (37):
hsa-miR-10a-5p, hsa-miR-10b-5p, hsa-miR-1225-5p, hsa-miR-125a-3p, hsa-miR-150-5p, hsa-miR-185-5p, hsa-miR-186-3p, hsa-miR-203a-3p, hsa-miR-211-3p, hsa-miR-27a-3p, hsa-miR-320a-3p, hsa-miR-339-5p, hsa-miR-34a-5p, hsa-miR-3609, hsa-miR-4421, hsa-miR-4768-5p, hsa-miR-4786-5p, hsa-miR-4794, hsa-miR-513a-5p, hsa-miR-520g-3p, hsa-miR-520h, hsa-miR-548ah-5p, hsa-miR-552-3p, hsa-miR-5699-3p, hsa-miR-664a-5p,
hsa-miR-6732-3p, hsa-miR-6778-3p, hsa-miR-6817-3p, hsa-miR-6833-3p, hsa-miR-6834-3p, hsa-miR-6849-3p, hsa-miR-6873-3p, hsa-miR-7110-3p, hsa-miR-761, hsa-miR-7705, hsa-miR-7845-5p, hsa-miR-93-3p
